Organism: Homo sapiens
Source: GenCC gene-disease validity submissions

Genes (1):
- MAN2C1 (mannosidase alpha class 2C member 1): limited (autosomal recessive, Ambry Genetics); moderate (autosomal recessive, ClinGen) PMID:16848760 PMID:24550399; moderate (autosomal recessive, Illumina) PMID:24550399 PMID:35045343; strong (autosomal recessive, G2P) PMID:35045343; 1 more

Disease: congenital disorder of deglycosylation 2
Identifier: MONDO:0030770
